# GO0072520 seminiferous tubule development

Organism: Mus musculus
Source: miEAA, miRWalk GO mature

microRNAs (3):
mmu-miR-503-5p, mmu-miR-301b-3p, mmu-miR-1a-3p
